negative regulation of mitochondrial outer membrane permeabilization involved in apoptotic signaling pathway
Mus musculus, Gene Ontology annotations

Any process that stops, prevents or reduces the frequency, rate or extent of mitochondrial outer membrane permeabilization involved in apoptotic signaling pathway.

Identifier: GO:1901029
Synonyms: down regulation of mitochondrial outer membrane permeabilization; down regulation of MOMP; down-regulation of mitochondrial outer membrane permeabilization; down-regulation of MOMP; downregulation of mitochondrial outer membrane permeabilization; downregulation of MOMP
Parent terms: is a negative regulation of organelle organization; is a negative regulation of mitochondrial membrane permeability; is a regulation of mitochondrial outer membrane permeabilization involved in apoptotic signaling pathway; is a negative regulation of apoptotic signaling pathway
Regulates: negatively regulates mitochondrial outer membrane permeabilization
Aspect: biological process
Evidence codes: IBA biological aspect of ancestor; IDA direct assay; IEA electronic annotation; IGI genetic interaction; IMP mutant phenotype; ISO sequence orthology; ISS sequence or structural similarity

Genes annotated directly (13):
- Bak1 (BCL2-antagonist/killer 1): involved in, IEA; ISO
- Bok (BCL2-related ovarian killer): involved in, IMP PMID:27098698
- Bcl2l1 (BCL2-like 1): involved in, ISO
- Ier3 (immediate early response 3): acts upstream of or within, IDA PMID:19096392
- Ckmt1 (creatine kinase, mitochondrial 1, ubiquitous): involved in, IDA (has input UniProtKB:P21796; has input UniProtKB:P12236) PMID:21370995
- Slc35f6 (solute carrier family 35, member F6): involved in, ISS; IEA; ISO
- Slc25a5 (solute carrier family 25 (mitochondrial carrier, adenine nucleotide translocator), member 5): involved in, ISS; IEA; ISO
- Gclc (glutamate-cysteine ligase, catalytic subunit): acts upstream of or within, IGI with Gclm PMID:15288121
- Acaa2 (acetyl-CoA acyltransferase 2): involved in, ISS; IEA; ISO
- Mpv17l (Mpv17 transgene, kidney disease mutant-like): involved in, IBA; IEA; ISO
- Hspa1a (heat shock protein family A (Hsp70) member 1A): involved in, ISO
- Fzd9 (frizzled class receptor 9): involved in, ISS
- Tmem14a (transmembrane protein 14A): involved in, ISS; ISO
